# D-glucuronate transmembrane transport

Organism: Macaca mulatta
Source: Gene Ontology annotations
Aspect: biological process
Evidence codes: IEA electronic annotation

The process in which D-glucuronate, the D-enantiomer of glucuronate, is transported across a lipid bilayer, from one side of a membrane to the other.

Genes annotated directly (1):
- SLC17A5 (solute carrier family 17 member 5): involved in, IEA

Identifier: GO:0042874
Parent terms: is a glucuronate transmembrane transport
